Organism: Homo sapiens
Source: Harmonizome dataset HuGE Navigator Gene-Phenotype Associations
Set type: phenotype
Association: gene-phenotype associations by automated GWAS curation
Measurement: genetic association by text-mining

Genes (14):
- ABCA4 (ATP binding cassette subfamily A member 4)
- ADGRV1 (adhesion G protein-coupled receptor V1)
- CDH23 (cadherin related 23)
- CDHR1 (cadherin related family member 1)
- CLRN1 (clarin 1)
- EYS (EGF-like photoreceptor maintenance factor)
- GJB2 (gap junction protein beta 2)
- GJB6 (gap junction protein beta 6)
- MYO7A (myosin VIIA)
- RHO (rhodopsin)
- USH1C (USH1 protein network component harmonin)
- USH1G (USH1 protein network component sans)
- USH2A (usherin)
- WHRN (whirlin)

Gene list: Usher Syndromes
